Organism: Homo sapiens
Source: miEAA, miRPathDB GO Biological process mature

microRNAs (90):
- hsa-miR-497-5p
- hsa-miR-199a-3p
- hsa-miR-203a-3p
- hsa-miR-519a-3p
- hsa-miR-494-3p
- hsa-miR-195-5p
- hsa-miR-128-3p
- hsa-miR-708-5p
- hsa-let-7c-3p
- hsa-miR-181a-5p
- hsa-miR-182-5p
- hsa-miR-22-3p
- hsa-miR-378a-3p
- hsa-miR-3191-5p
- hsa-miR-200b-3p
- hsa-miR-139-5p
- hsa-miR-101-3p
- hsa-miR-604
- hsa-miR-488-5p
- hsa-miR-185-5p
- hsa-miR-424-5p
- hsa-miR-15a-5p
- hsa-miR-21-5p
- hsa-miR-125b-5p
- hsa-miR-519c-3p
- hsa-miR-29a-3p
- hsa-miR-29b-3p
- hsa-miR-574-3p
- hsa-miR-130b-3p
- hsa-miR-422a
- hsa-miR-9-5p
- hsa-miR-146a-5p
- hsa-let-7g-3p
- hsa-miR-126-3p
- hsa-miR-125b-1-3p
- hsa-miR-4799-5p
- hsa-miR-448
- hsa-miR-133b
- hsa-miR-96-5p
- hsa-miR-18a-5p
- hsa-miR-140-5p
- hsa-miR-132-3p
- hsa-miR-429
- hsa-miR-224-5p
- hsa-miR-451a
- hsa-miR-9-3p
- hsa-miR-491-5p
- hsa-miR-1181
- hsa-miR-34a-3p
- hsa-miR-152-3p
- hsa-miR-200a-3p
- hsa-miR-199a-5p
- hsa-miR-503-5p
- hsa-miR-124-3p
- hsa-miR-218-5p
- hsa-miR-205-5p
- hsa-miR-153-3p
- hsa-miR-138-5p
- hsa-miR-223-3p
- hsa-miR-452-5p
- hsa-miR-378b
- hsa-miR-34a-5p
- hsa-miR-100-5p
- hsa-miR-206
- hsa-miR-518c-3p
- hsa-miR-145-5p
- hsa-miR-1-3p
- hsa-miR-15b-5p
- hsa-miR-106a-5p
- hsa-miR-204-5p
- hsa-miR-26a-5p
- hsa-miR-144-3p
- hsa-miR-200c-3p
- hsa-miR-148a-3p
- hsa-miR-19b-3p
- hsa-miR-744-5p
- hsa-miR-490-5p
- hsa-miR-125a-5p
- hsa-miR-625-3p
- hsa-miR-27a-3p
- hsa-miR-130a-3p
- hsa-miR-141-3p
- hsa-miR-34c-5p
- hsa-miR-155-5p
- hsa-miR-19a-3p
- hsa-miR-892b
- hsa-miR-6838-5p
- hsa-miR-196b-5p
- hsa-miR-214-3p
- hsa-miR-376c-3p

microRNA set: positive regulation of phosphorylation
